Organism: Danio rerio
Source: Gene Ontology annotations
Aspect: biological process
Evidence codes: IBA biological aspect of ancestor; ISS sequence or structural similarity

Genes annotated directly (1):
- seh1l (SEH1-like (S. cerevisiae)): involved in, ISS

Genes annotated directly: involved in, IBA (4):
- ndc1 (NDC1 transmembrane nucleoporin)
- nup205 (nucleoporin 205)
- nup35 (nucleoporin 35)
- nup54 (nucleoporin 54)

Further genes annotated to more specific terms (3):
ahctf1, nup107, nup93

GO term: nuclear pore organization
A process that is carried out at the cellular level which results in the assembly, arrangement of constituent parts, or disassembly of the nuclear pore.
Identifier: GO:0006999
Synonyms: nuclear pore organisation
Parent terms: is a nucleus organization; is a protein-containing complex organization
Child terms with annotated genes: nuclear pore complex assembly (3)
